Organism: Arabidopsis thaliana
Source: Gene Ontology annotations
Aspect: biological process
Evidence codes: IBA biological aspect of ancestor; IDA direct assay; IEA electronic annotation; IMP mutant phenotype; ISS sequence or structural similarity; TAS traceable author statement

Genes annotated directly (6):
- AT4G18930 (RNA ligase/cyclic nucleotide phosphodiesterase family protein): acts upstream of or within, TAS PMID:9148938
- SEN1: involved in, IEA
- SEN2 (splicing endonuclease 2): acts upstream of or within, ISS PMID:11080584 | involved in, IEA
- AT3G45577 (tRNA-intron endonuclease): involved in, IEA
- OTP51 (endonuclease): acts upstream of or within, IMP PMID:18557832
- RNL (RNAligase): acts upstream of or within, IDA PMID:15653639; TAS PMID:16428247; IMP PMID:28631407 | involved in, IMP PMID:16428247; IDA PMID:20844078; IDA PMID:23515942; IDA PMID:24554441; 2 more

Genes annotated directly: involved in, IBA (4):
AT5G23600 emb1067 CLPS5 CLPS3

Further genes annotated to more specific terms (1):
- AT3G02370 (tRNA-splicing endonuclease subunit)

GO term: tRNA splicing, via endonucleolytic cleavage and ligation
Splicing of tRNA substrates via recognition of the folded RNA structure that brings the 5' and 3' splice sites into proximity and cleavage of the RNA at both the 3' and 5' splice sites by an endonucleolytic mechanism, followed by ligation of the exons.
Identifier: GO:0006388
Parent terms: is a RNA splicing, via endonucleolytic cleavage and ligation; is a tRNA processing
Child terms with annotated genes: tRNA-type intron splice site recognition and cleavage (4)
